Organism: Homo sapiens
Source: ENCORI (starBase), predicted sites supported by Argonaute CLIP-seq

Targets (1550):
UNKL, NTSR1, MB, HMOX1, SMG6, HSPD1, SH3PXD2B, KIAA1549L, NCR3LG1, SLC7A6, PRKDC, SRCAP, UBAP2, PCDHA2, GTF3C1, STXBP5, IFNAR1, GLCE, VMP1, SCARA3, HOXB8, ARPIN-AP3S2, BECN1, ZNF445, KDM5B,
CEP78, PMEPA1, IFITM2, THOP1, MEF2D, DMTN, PEG10, FBXW5, TNS1, CNIH1, ANO6, IPO11, RAB32, GJA1, ZNF276, NFAT5, MRPL10, ZXDB, SEC23IP, CMIP, GFOD1, LIFR, TMED7-TICAM2, PLSCR1, CREB3L2,
NOTCH1, MARS1, DUSP16, OXR1, CARD8, ZNF341, SERTAD4, NCOA6, MYH9, STK4, CGN, SPOCK3, TMEM127, SLC35B2, DDX6, MPZL1, RNF141, TRIM13, CDV3, RALGAPB, GABARAPL2, MCFD2, HOXD9, SEC14L1, CPNE1,
PXK, FAM53B, SKIL, DDAH1, BAP1, HIBADH, GLUD1, MRPL30, MYO18A, ITGA5, SACM1L, CARHSP1, PTPN14, DHCR24, SAMD4B, ANKRD49, SLC11A2, SLC29A4, TNS3, MIS18BP1, ATP6V0E2, MED15, PKMYT1, AMPD2, TANC2,
CCR7, PICALM, ATF3, SFMBT2, C4orf46, CPS1, PKD2, AXIN1, C12orf76, HPS3, CD109, ATP8B1, GTF2H3, PRRX1, QRICH1, ETS1, LANCL1, SEL1L3, CDK6, DPM2, FIGN, PDIK1L, PLIN3, FOXD2, SLC5A3,
NRXN3, CDIPT, B4GALT3, ARFGEF2, NID1, HNRNPH2, MYD88, SUN1, ANKFY1, BIN3, UBTD2, NIPA1, TOPBP1, TP53INP1, RHOC, NIBAN2, ZNF24, MAU2, CD59, TSC1, INTS14, DIDO1, PPP1R3D, UBE2J2, PPARGC1B,
PEDS1, PDS5B, PPP1R1C, OTULIN, POU2F2, TOMM34, PTPRJ, ARHGEF12, ANKRD17, DCHS1, HSDL1, AQP4, SLC1A5, LCOR, EHD2, PELI1, RBM22, FBXW2, NOLC1, GLYR1, LACTB2, SCARB2, DAZAP2, NUP205, MYO5A,
CHST14, SLF2, TOP1, PRKRIP1, OSBPL11, PPT1, PSME3, ACTR1A, SNRNP48, NCS1, USP32, ERLIN1, GTSF1, SATB1, RAB40C, SNX25, PIP5K1A, KIAA1671, CCNY, DMXL1, IGF2BP1, ITGB4, DCUN1D3, RRP1B, MSANTD4,
CAPZA1, NKIRAS2, ERBB3, PLEC, TUBG1, KIF3B, LMBR1, GPAT4, TRIM24, GTPBP2, ZFHX3, DNAJC13, KRI1, FNDC3A, LPCAT1, SLC6A17, GOLGA8A, ACVR2B, FAM219A, ITGA2, TALDO1, WDR3, AEN, PCDHA8, ZNF462,
MADD, UBXN2B, EDEM1, AKIRIN2, ABCA1, PNKD, OXSR1, NFIB, FGD6, FBN2, AIF1L, DST, NPLOC4, KMT2D, NRP1, NPTX1, CALM1, CEP85, UHMK1, TSC22D1, MTAP, ZNF516, NCSTN, PPP6R3, MMS22L,
TGOLN2, ZBTB21, DNAJB9, SIRT6, PMAIP1, CRY2, SLC1A4, ASS1, PSD3, PDXK, SPDEF, PTPRF, MKNK2, CHURC1, FAS, SMAD2, ZDHHC9, IKZF4, GNAS, TNFRSF11B, ITGAV, NUP153, ADGRG6, ITPRIPL2, PLK1,
SEMA3C, RUBCN, TMEM185B, PCDH1, COLGALT1, CELSR2, AP3S2, ZNF585A, UBXN7, JCAD, ZNF618, MIER3, LUZP1, PPP1R12B, ANKS6, TEAD1, BCL9, UGDH, UEVLD, MGA, TENT4B, PAG1, ARCN1, TMEM201, AC073508.2,
AP5S1, SLC44A1, FOXF2, VMA21, MED13, MSN, OSBP2, FLT4, CALU, APC, RAD50, EFR3A, SENP1, POGLUT3, VPS13D, TTC19, ATP6V1H, CARD10, GBA2, CENPN, NFATC2, UBR7, NCAPD3, MAP3K21, ZNF512B,
CENPQ, SLC39A9, NRP2, PCDHAC2, IPO9, DCUN1D4, GOLPH3, PKP4, MICOS10, SLC16A2, SRSF8, RELCH, AC093525.2, BCAR1, SLC16A9, ARB2A, SF1, HCFC1, VAMP2, CLIP4, ASB1, AC106886.5, ERMP1, MOCS2, ITGA1,
RAB35, KMT5B, SNX33, TRIM41, DGKE, CDS1, IFITM3, NEXMIF, ZNF707, TMEM106B, SLC9A1, ITSN2, MINK1, WASF2, SERTAD3, GPD2, NDST1, CDCA3, AP3M2, LDOC1, ZNF507, BLOC1S5-TXNDC5, SOX9, TMEM164, SYNPO2L,
DIAPH1, CORO1C, EGLN1, NADK, RNF123, FAM8A1, NUCKS1, MED1, TCF7L1, GPR63, SLC25A13, UCHL1, RNASEH2C, PRC1, ULK3, EDARADD, LYNX1, PPP2R5A, FOXK1, CIT, NUP188, KCNK5, HSBP1, PITPNB, NUP98,
SERPINH1, KMT2A, MN1, FYCO1, PLXNA2, VEGFA, DYNLRB1, CRYM, TNFAIP1, ZNF138, D2HGDH, TNFRSF1A, CPTP, KLHL15, SLC16A3, PECAM1, TP53BP1, DCAF10, PRKAB2, ATN1, VKORC1L1, IREB2, HMGA2, SNCA, RBM12,
MRI1, RNF40, NKTR, VANGL2, TSPAN14, VPS26B, UBE2D3, GIGYF2, NAA20, RHOBTB3, HGSNAT, FOXO3, ING3, LRRC59, MAPKAPK2, PLOD2, SNX27, MOXD1, MCM3AP, HTATIP2, C5orf22, SLC7A11, TUBB2A, EMC4, FOXJ2,
R3HCC1L, IRAK2, MED11, PCDHA4, KLHL7, MANEAL, RAPH1, G3BP1, HEPACAM, TMEM120A, BTRC, UBP1, STK38, RAPGEF1, SPRED2, SRP72, GALC, FNIP1, CLTA, IL18BP, NAA40, EXTL3, DIO2, DNAJC11, ZNF621,
KHNYN, CALML4, VAT1, TGFA, NUDT11, RNF149, FOXP4, LASP1, ATP6V1B2, STAT3, BCL2L1, NECTIN1, C2CD2, FASN, FOXK2, TBC1D20, ASAP1, RHOA, PRELID2, NUFIP2, PRR12, FOXN2, ZNF710, CNST, INPP5A,
CHD4, MLEC, POU2F1, AP1G1, PKDCC, SYNPO2, ZNF721, SHROOM4, ADISSP, SOCS6, ZNF207, OLFM3, SGPL1, NTRK2, PROX1, TOR2A, GSK3A, ADCY9, RET, CDCA4, PTGR3, PCDHAC1, PTBP3, ITSN1, RAPGEF2,
TGIF2, PELP1, SESN2, SMC1A, GATAD2B, FLOT2, ARID1A, BLMH, ZNF100, CYTH1, COPS7B, POT1, DYRK1A, FTO, BTN3A2, DES, ADIPOR1, BIRC6, TOB1, PCDHA5, MYLIP, TOM1L2, WBP1L, SRP9, LRRC20,
SFXN2, MANBA, MEX3A, BMP2K, PAFAH1B2, BTG2, GSE1, EP300, RNF157, WNT7B, MED6, NAV2, MKRN1, SPRED1, FAM89B, LAMC1, PTCD3, ABCG2, ADCY2, ZNF708, WDR45B, DDHD2, SLC35E2B, POFUT4, AC132217.2,
SEZ6, GCNT4, USP9X, DBT, NSD2, WDR82, LMNB1, BTF3L4, TBC1D2B, FNBP1, PCSK7, RAB11FIP4, PPIF, SSH3, GGT5, FHIP2B, CDC42BPA, HK1, NXF1, VCL, ACLY, ANKRD50, CRTC2, FAM89A, KIF5A,
GULP1, TMED7, AMMECR1L, PTTG1IP, AMD1, ZNF562, SRPRA, ALCAM, ZNF317, EHD1, TRIM8, XRN1, SLC38A7, ARHGAP18, ZNF124, GAPVD1, ZHX1, QSER1, GAS6, FBXO46, SEL1L, NKIRAS1, ZKSCAN1, SUCLG2, ATP6V0D1,
UBE2N, TRAK2, SIGMAR1, CERK, NAGA, YES1, USP11, CDK17, ATP2B2, ZNF395, G6PD, FRK, ZNF430, PIKFYVE, PNPLA8, IMP3, MBD3, GRAMD4, DUS1L, SDC4, CDC50A, SIPA1L3, FOXRED2, ZNF253, ZNF3,
OPCML, GINS3, TNFAIP3, SCARB1, DDT, COL5A2, SETD1A, COPB1, RAPGEF5, AREL1, PLXNA1, DAG1, TM4SF18, SLC7A2, NR3C1, CDC25A, PAK2, MYOCD, SMUG1, MAML1, DMWD, KRT80, CBX5, FSTL1, HDGF,
TMEM39A, MAP2K6, RHBDF2, AKAP6, GALNT17, PCDHA1, MCU, CHD2, SLCO1A2, GAPDH, STIMATE, PRMT3, RAB6A, HUWE1, FBXO45, SLC35E1, GRIN2B, SYNPO, MXI1, E2F2, ABCG1, FKBP8, ZIC3, NCOA3, PUM1,
TAOK1, CLDND1, AL445524.2, ZNF117, ZNF561, DDX21, DAB2IP, FBLN1, PSMD7, ACSL3, C14orf119, METTL9, TPPP, GRINA, STX16, TXLNG, HOXD13, NFE2L1, ABL1, RBM23, SEH1L, LIMCH1, YDJC, KIAA1958, RUNX1T1,
PLXNA3, ADM2, LEPROT, SCRN1, BRPF3, METAP1, MMGT1, REXO1, L2HGDH, C19orf47, EEIG1, FAM3A, HS2ST1, IPO5, CLIP2, TMED10, PHETA1, CLPB, DNAJB1, PPIG, AKAP13, PALD1, AFF4, C1QTNF6, COL12A1,
PIP5K1C, MDK, FGF5, KDM2A, ABLIM1, FAIM2, ADAR, AHNAK, CYLD, RASGRP1, GOLGA3, RSBN1, MRPL19, ZNF257, PLEK, KCTD5, GLO1, CDKN1B, TMEM109, MCL1, ZNF737, LMNB2, IP6K2, MLF2, SSRP1,
FADS2, WDR36, PDCD6-AHRR, ORC6, MCTP2, SSTR1, IFRD2, RFFL, EHF, ADNP2, ATXN1, PHACTR2, ALDH3B1, PKD1, YWHAZ, CCNF, FAM217B, DBNDD2, PPP4C, NET1, KCNRG, ATP6V0A1, RNF146, EFHD1, ENDOD1,
ZNF609, KRAS, LUM, ITPRID2, SEPTIN11, ZFP36L2, ZNF107, ZNF480, IRF2BP2, POU3F3, INIP, MRAS, LARP1, AL049844.1, NEDD4L, PAFAH1B1, COL4A1, FGFR1, MYSM1, ZNF652, TMEM59, IQCB1, MBNL2, SLC41A1, OR7D2,
ACER3, AHRR, MTURN, CACUL1, ONECUT2, RBPMS2, SOX4, NCOR2, PEAR1, BCAS2, CALM3, COL18A1, PCDH9, KDM3A, HCFC2, NAAA, NPTN, PRKAG1, SLC36A1, DNAJB14, PEX5, DENND5B, BGN, CLASP2, SFXN1,
PCDHA10, KIRREL1, SPTBN1, ENSA, GPN1, CCDC43, XPO1, ZBTB7A, BET1L, TGFBR2, CCDC93, MYO6, SAMTOR, AC116366.1, SELENOK, PCDHA12, IKBKB, COL6A1, DHX40, ZC3HAV1L, PRMT6, TIMP2, MAP3K2, PXN, SLC39A10,
LSG1, CTTN, MTHFR, DUSP5, SCML2, PHF23, BIRC5, SMPD4, DCUN1D1, ARK2N, RCN1, KLHL21, ELOVL1, USP54, ZNF875, XRCC5, C8orf58, AFAP1, SLC30A7, ERF, STIM2, HAPSTR1, FBRS, CSRP1, DYM,
USP36, EIF4A1, MYRF, TM9SF4, SPRYD4, MOB2, BCAT1, RHEBL1, ZCCHC3, KMT2E, NACC2, CHIC1, SEC31A, MECP2, TOP3A, DCAKD, NR2F6, GK5, HEMK1, RRAGD, DIP2B, TAOK2, KLF16, LCP1, TMEM250,
AGO1, MRPS35, MICOS10-NBL1, DCTN4, MID1IP1, HMGA1, SYS1-DBNDD2, CDH5, RBBP5, RPL23A, CD48, CMTM4, SPARC, UBAP1, IGF2BP3, EIF1, SMC2, ABL2, CALCOCO1, AFG2A, ARFRP1, KIF1B, CIC, KXD1, LRRC58,
ATG13, CYB5R3, RDX, IL13RA1, EGR1, C1orf216, RNF152, TATDN2, HIF1AN, SEC16A, PTK2, SMARCE1, IL6ST, KIAA0232, FKBP5, TIGAR, UBN2, EXOC2, EXOC8, CCDC50, UBOX5, PCDHA9, RIF1, RNF185, SOCS4,
CREG1, NAA25, PCDHA3, BMAL1, MAP4, ZCCHC14, DDX3Y, PPP2R1B, NOAZFP, TAF5L, KPNA1, PSME3IP1, DOCK5, PROSER3, LPGAT1, CHD7, SHE, ARHGDIA, MAPKBP1, KDM5C, ATP11A, NDUFAF4, ATP6V0C, CDKN1A, IMPDH1,
STAT5B, NHERF1, SON, CBFA2T3, DPAGT1, DICER1, SLC17A5, CRTAP, ST3GAL1, STYX, AGPAT3, PLEKHA1, M6PR, MOGS, BCL2L13, CAMK1, SSH2, PKN2, HELLS, PPIE, CPEB4, SLC39A14, SYVN1, SLC29A2, SASH1,
FAM168A, TNRC6C, ZSCAN25, ATPAF1, EMP1, TRAM2, ICMT, RTF2, BNC2, ZNF146, LRRC41, ARL6IP6, ANO7, FLNB, HDLBP, PPP4R1, IP6K1, TXNIP, TRIR, FADD, CDCA5, MRGBP, ARHGEF11, CBX3, VGLL3,
PEAK1, RETREG2, TNRC6B, MSI2, HLA-DRB5, PNMA2, ARHGEF2, ELAPOR1, TMEM245, NT5DC3, PRPF38B, PYCR2, RPL27A, REV3L, SNX9, THRA, IQSEC1, PIP4K2B, SLC1A3, ADAM10, SOCS5, SLC6A6, PCDHA11, ENTPD6, SEPTIN9,
YIPF5, SMIM13, ZNF681, EIF2AK1, EPB41L3, MIDEAS, CDCA8, DHCR7, SIKE1, PCDHA7, CPLX2, AC087721.2, LNPEP, ADIPOR2, RAB18, RDH14, CASC3, PEX19, PPM1D, GOLGB1, GID8, PTPN1, WIPF2, EPG5, CORO2B,
KCTD20, ZNF92, MBNL1, IFIT2, RER1, ZNF714, RICTOR, CYTH2, PYGO2, UBE2G2, MRPS2, TJP2, BBX, ALS2, RETREG3, SLC25A39, SMYD5, SYNGR2, NUDT19, SLC29A3, AURKB, AC068831.6, SH3PXD2A, CDH13, UBL5,
MAVS, KMT2C, MAPK1, ESYT1, CREB5, DENND11, NLGN2, AK2, FADS1, ARID4B, SLC25A17, BCAM, CCDC86, ENTPD1, EIF4G3, GLUL, POMGNT1, PCDHA13, AGPAT5, TMEM138, TNFSF9, SIAH2, TMEM184C, ZNF70, PREX1,
ZBTB10, MEST, YWHAG, LTO1, DAAM2, PDLIM5, PATL1, RBBP7, FOXA1, RORB, ALG10B, SESTD1, FAF2, GRB10, HCCS, BICD2, TRANK1, CRTC3, RAI1, ASB13, RPL28, CD93, NT5C1B-RDH14, BCL10, SMARCD2,
SLC7A5, PPIC, UQCR11, ARF3, MFGE8, ZNF273, ARL8A, ZNF141, PFN2, MPI, SEMA7A, DDX23, ZNF93, PAPOLG, STK32B, ATP2B1, PLCG1, PEX5L, SGK1, ARID5B, ST3GAL2, TMEM64, POLR2G, IER2, DDI2,
GGA2, SLC2A12, KLHL3, GFOD2, VDAC3, PDLIM4, ADAT2, ENAH, POLDIP2, ATXN7L3B, TENT5C, FMNL3, PARP14, RAP1GAP2, NFATC2IP, SLC22A23, PLAU, HIC1, TWIST1, GNS, RREB1, HELZ, NUB1, BAG1, MEX3C,
TMEM165, ANKRD52, TRIM4, IGF2, DNTTIP1, H3-3B, PPARD, TOR1B, RDH10, BLTP3A, DERL2, PODXL2, R3HDM4, CBL, MGAT4C, JRK, PCDHA6, CS, NCAN, CSNK2A1, UBE3B, ALDH9A1, STAM, ALDH1L2, NDUFA2,
FAM171B, CHMP4B, RAB29, DDIT4, TICAM2, MIGA1, BLCAP, TIMM10B, LONRF2, TTBK2, ZNF532, TGS1, BRD4, EFNA4, UCK1, RIMS3, ATF2, TMBIM6, HECTD4, ZNF740, HNRNPU, TPBG, ZDHHC22, CSRP3, LIMK1,
MTPN, TXNDC5, MTCL2, NHLRC3, SKP1, ZNF664, CELF2, ERO1A, ITGB3, AC253536.7, OCRL, INSR, ZNF322, NECAB3, SNRPB, SEC14L5, UBXN4, TPM1, ABHD3, H4C13, BRCA1, ABHD2, CDK16, TINF2, ZFYVE26,
NEBL, CAPRIN1, ATG16L1, STX6, NUSAP1, PLD3, MPRIP, SELENON, CCND2, EPHA2, MAP4K3, UNC119B, SLC2A3, NUP50, COPS7A, FHL1, ZNF730, BAZ1B, S100A16, CTSK, PCSK6, RPL13A, ALDH1A3, UNC80, ELOF1,
EHD4, STEAP2, SPOCK2, PLSCR4, ATP1A2, PRP4K, RNGTT, SYPL1, TXLNA, CDC42EP1, ZNF91, ZNF275, CLSTN1, THBS1, MKLN1, LY6E, DVL3, MOB4, MRPS22, EIF5, MIDN, CLNS1A, IGF2BP2, ADCY6, PCSK9,
DPY19L1, MAX, THRB, CANX, IGF2R, CERS6, RAB22A, HRH1, FAM234B, SSR1, BAZ2A, RNF38, FBXW7, GPR176, CES2, WDR7, TPP1, PDE2A, CLN8, PRKD3, CENPO, GANAB, SOS2, CRIM1, SLC2A14,
RGS16, CSNK1G1, SERPINB9, ZC3H4, CTDSP2, ZNF589, TOX4, AL358113.1, PCMTD2, B4GALT5, GPC1, TTYH3, ERAP1, NECAP1, SELENOF, RARA, PDPR, FRMD4A, NOL9, CAPN5, MEIS2, C1orf198, RSBN1L, DCAF7, BLTP2,
CREB1, DSTYK, RND3, STMN1, ATP6V0B, PPRC1, LAMTOR3, SOX7, DOCK1, ZBTB43, C11orf58, GORASP2, NOL4L, SAR1A, STX12, MOSPD1, GRB2, ANGPTL2, SMO, KLF3, SLAMF1, SDE2, CACNG3, MBTD1, HPSE,
ULK1, IGFBP5, MICALL1, GPM6B, TLE3, USP24, IKZF2, NAV1, ARID1B, KCTD7, HGS, OLFM1, CPEB2, PGAP2, S1PR1, CARNMT1, ADAM15, PPP3CA, DUSP18, PEDS1-UBE2V1, MTCL1, TUBGCP3, ATP6V1A, TECPR2, ACVR2A,
ZNF493, HOXB13, SH3GLB1, MCAM, STXBP1, ITGB8, BEND4, RBM47, ZDHHC5, ARF5, GASK1B, AAK1, CNOT8, ZCCHC10, TMCC1, GET4, QSOX1, KCTD21, TRIM22, DYRK1B, NMT1, ADAP1, FRS2, PLAGL2, LRRC8A,
COMMD2, CANT1, OLFML2A, MAP2, DCP2, EZH2, EIF5A, RRM2, TMEM63B, ADAM9, RPS23, STAU2, ZNF17, UBE2W, VPS37C, SFT2D2, ILF3, ALG10, ZWILCH, UBE2V1, SEPHS1, NCAM2, CLUH, YLPM1, TBC1D4,
ESYT2, CD63, IGF1R, PTP4A2, CLPTM1L, PC, KREMEN1, CCDC85C, KAT7, GAB1, TBC1D15, CHST15, CNOT11, TP53INP2, NUDT21, CAPZA2, FRAT2, TRAPPC14, YTHDF3, MAGED2, CKAP5, NR2F1, DDX3X, TNPO2, AMOTL2,
FGFBP3, HSP90B1, ANP32E, TMA16, PPP2R3A, UBE2Z, MAP1LC3B, NHSL3, CUL4B, STK40, ARNT, PREPL, MRPS33, CSNK1A1, KRIT1, JUP, FKBP4, SNAP23, GOSR1, SORT1, WDR26, RCOR1, HIPK2, NSD1, MAP1B

microRNA: hsa-miR-1224-5p
